SSUH2 (Homo sapiens): relations recorded in curated interaction databases

SSUH2 interacts with A2M (BioGRID) [PMID 33961781]; A2ML1 (BioGRID) [PMID 33961781]; ACOX1 (BioGRID) [PMID 33961781]; ACP3 (BioGRID) [PMID 33961781]; ACP7 (BioGRID) [PMID 33961781]; AFDN (BioGRID) [PMID 33961781]; AHNAK2 (BioGRID) [PMID 33961781]; AKR1B10 (BioGRID) [PMID 33961781]; ALDH1A1 (BioGRID) [PMID 33961781]; ALDH3A1 (BioGRID) [PMID 33961781]; ALOX12B (BioGRID) [PMID 33961781]; ANKRD22 (BioGRID) [PMID 33961781]; ANXA8 (BioGRID) [PMID 33961781]; AP1S1 (BioGRID) [PMID 33961781]; ARHGAP1 (BioGRID) [PMID 33961781]; ARHGDIB (BioGRID) [PMID 33961781]; ARL8B (BioGRID) [PMID 33961781]; ATG7 (BioGRID) [PMID 33961781]; ATL3 (BioGRID) [PMID 33961781]; C15orf48 (BioGRID) [PMID 33961781]; C1orf116 (BioGRID) [PMID 33961781]; C3 (BioGRID) [PMID 33961781]; C4A (BioGRID) [PMID 33961781]; CALML3 (BioGRID) [PMID 33961781]; CALML5 (BioGRID) [PMID 33961781].
SSUH2 interacts with CAPNS2 (BioGRID) [PMID 33961781]; CBR1 (BioGRID) [PMID 33961781]; CBR3 (BioGRID) [PMID 33961781]; CDC5L (IntAct/BioGRID) [PMID 20467437]; CERS3 (BioGRID) [PMID 33961781]; CFB (BioGRID) [PMID 33961781]; CFH (BioGRID) [PMID 33961781]; CHMP3 (BioGRID) [PMID 33961781]; CKAP4 (BioGRID) [PMID 33961781]; CLIC3 (BioGRID) [PMID 33961781]; CLIP1 (BioGRID) [PMID 33961781]; CNN1 (BioGRID) [PMID 33961781]; CP (BioGRID) [PMID 33961781]; CRYAB (BioGRID) [PMID 33961781]; CRYBG1 (BioGRID) [PMID 33961781]; CTNNBIP1 (BioGRID) [PMID 33961781]; CTSV (BioGRID) [PMID 33961781]; CYB5A (BioGRID) [PMID 33961781]; CYB5R1 (BioGRID) [PMID 33961781]; CYP4F22 (BioGRID) [PMID 33961781]; DBNL (BioGRID) [PMID 33961781]; DHRS1 (BioGRID) [PMID 33961781]; DHRS9 (BioGRID) [PMID 33961781]; DMKN (BioGRID) [PMID 33961781]; DNM2 (BioGRID) [PMID 33961781].
SSUH2 interacts with DNM3 (BioGRID) [PMID 33961781]; DSC2 (BioGRID) [PMID 33961781]; DSC3 (BioGRID) [PMID 33961781]; DSG3 (BioGRID) [PMID 33961781]; EHD1 (BioGRID) [PMID 33961781]; ENDOU (BioGRID) [PMID 33961781]; EPS8L1 (BioGRID) [PMID 33961781]; EPS8L2 (BioGRID) [PMID 33961781]; EVPL (BioGRID) [PMID 33961781]; FCHSD1 (BioGRID) [PMID 33961781]; FERMT1 (BioGRID) [PMID 33961781]; FGA (BioGRID) [PMID 33961781]; FGB (BioGRID) [PMID 33961781]; FGG (BioGRID) [PMID 33961781]; GBP1 (BioGRID) [PMID 33961781]; GBP2 (BioGRID) [PMID 33961781]; GJB2 (BioGRID) [PMID 33961781]; GLUL (BioGRID) [PMID 33961781]; GM2A (BioGRID) [PMID 33961781]; GSDMA (BioGRID) [PMID 33961781]; GSDMC (BioGRID) [PMID 33961781]; GSTK1 (BioGRID) [PMID 33961781]; H1-5 (BioGRID) [PMID 33961781]; H2AC20 (BioGRID) [PMID 33961781]; H3-7 (BioGRID) [PMID 33961781].
SSUH2 interacts with HAL (BioGRID) [PMID 33961781]; HEPHL1 (BioGRID) [PMID 33961781]; HIP1R (BioGRID) [PMID 33961781]; HLA-DRA (BioGRID) [PMID 33961781]; HMGCS1 (BioGRID) [PMID 33961781]; HMOX1 (BioGRID) [PMID 33961781]; HOXA1 (IntAct/BioGRID) [PMID 32296183]; HP (BioGRID) [PMID 33961781]; HPSE (BioGRID) [PMID 33961781]; HPX (BioGRID) [PMID 33961781]; IDH2 (BioGRID) [PMID 33961781]; IFI16 (BioGRID) [PMID 33961781]; IGLL5 (BioGRID) [PMID 33961781]; IL1RN (BioGRID) [PMID 33961781]; IL36A (BioGRID) [PMID 33961781]; IL36G (BioGRID) [PMID 33961781]; IL36RN (BioGRID) [PMID 33961781]; ITPKC (BioGRID) [PMID 33961781]; IVL (BioGRID) [PMID 33961781]; JUP (BioGRID) [PMID 33961781]; KLK10 (BioGRID) [PMID 33961781]; KLK6 (BioGRID) [PMID 33961781]; KLK7 (BioGRID) [PMID 33961781]; KLK9 (BioGRID) [PMID 33961781]; L3MBTL2 (IntAct/BioGRID) [PMID 32296183].
SSUH2 interacts with LCN2 (BioGRID) [PMID 33961781]; LCP1 (BioGRID) [PMID 33961781]; LGALS7 (BioGRID) [PMID 33961781]; LGALS7B (BioGRID) [PMID 33961781]; LGALSL (BioGRID) [PMID 33961781]; LTF (BioGRID) [PMID 33961781]; MAB21L4 (BioGRID) [PMID 33961781]; MACROH2A1 (BioGRID) [PMID 33961781]; MGST3 (BioGRID) [PMID 33961781]; MX1 (BioGRID) [PMID 33961781]; NAGK (BioGRID) [PMID 33961781]; NAPA (BioGRID) [PMID 33961781]; NCCRP1 (BioGRID) [PMID 33961781]; NDRG1 (BioGRID) [PMID 33961781]; NDRG2 (BioGRID) [PMID 33961781]; NEFH (BioGRID) [PMID 33961781]; NEU2 (BioGRID) [PMID 33961781]; NIBAN2 (BioGRID) [PMID 33961781]; NLRP2 (BioGRID) [PMID 33961781]; NT5C3A (BioGRID) [PMID 33961781]; ORM1 (BioGRID) [PMID 33961781]; PGRMC2 (BioGRID) [PMID 33961781]; PITPNA (BioGRID) [PMID 33961781]; PKP1 (BioGRID) [PMID 33961781]; PKP3 (BioGRID) [PMID 33961781].
SSUH2 interacts with PLA2G4B (BioGRID) [PMID 33961781]; PLA2G4D (BioGRID) [PMID 33961781]; PLA2G4E (BioGRID) [PMID 33961781]; PLG (BioGRID) [PMID 33961781]; PML (BioGRID) [PMID 33961781]; POF1B (BioGRID) [PMID 33961781]; POR (BioGRID) [PMID 33961781]; POU6F2 (IntAct/BioGRID) [PMID 32296183]; PPL (BioGRID) [PMID 33961781]; PPP1R13L (BioGRID) [PMID 33961781]; PPP2R5A (BioGRID) [PMID 33961781]; PPP2R5B (BioGRID) [PMID 33961781]; PPP4R1 (BioGRID) [PMID 33961781]; PRSS22 (BioGRID) [PMID 33961781]; PRSS8 (BioGRID) [PMID 33961781]; PRXL2A (BioGRID) [PMID 33961781]; PSMB8 (BioGRID) [PMID 33961781]; PSMD10 (BioGRID) [PMID 33961781]; PYCARD (BioGRID) [PMID 33961781]; QSOX1 (BioGRID) [PMID 33961781]; RAB14 (BioGRID) [PMID 33961781]; RAB18 (BioGRID) [PMID 33961781]; RAB1A (BioGRID) [PMID 33961781]; RAB27B (BioGRID) [PMID 33961781]; RAB5A (BioGRID) [PMID 33961781].
SSUH2 interacts with RAB5B (BioGRID) [PMID 33961781]; RALB (BioGRID) [PMID 33961781]; RDH12 (BioGRID) [PMID 33961781]; RHCG (BioGRID) [PMID 33961781]; RNASE7 (BioGRID) [PMID 33961781]; RRAGB (BioGRID) [PMID 33961781]; S100A2 (BioGRID) [PMID 33961781]; S100A7 (BioGRID) [PMID 33961781]; S100A7A (BioGRID) [PMID 33961781]; S100A8 (BioGRID) [PMID 33961781]; S100A9 (BioGRID) [PMID 33961781]; SBSN (BioGRID) [PMID 33961781]; SCEL (BioGRID) [PMID 33961781]; SDR16C5 (BioGRID) [PMID 33961781]; SDR9C7 (BioGRID) [PMID 33961781]; SERPINA1 (BioGRID) [PMID 33961781]; SERPINA3 (BioGRID) [PMID 33961781]; SERPINB13 (BioGRID) [PMID 33961781]; SERPINB2 (BioGRID) [PMID 33961781]; SERPINB3 (BioGRID) [PMID 33961781]; SERPINB4 (BioGRID) [PMID 33961781]; SERPINB5 (BioGRID) [PMID 33961781]; SERPINB7 (BioGRID) [PMID 33961781]; SERPINB8 (BioGRID) [PMID 33961781]; SERPINF1 (BioGRID) [PMID 33961781].
SSUH2 interacts with SH3GLB2 (BioGRID) [PMID 33961781]; SLK (BioGRID) [PMID 33961781]; SPTBN2 (BioGRID) [PMID 33961781]; STAT3 (BioGRID) [PMID 33961781]; STEAP4 (BioGRID) [PMID 33961781]; STRN (BioGRID) [PMID 33961781]; SULT2B1 (BioGRID) [PMID 33961781]; TAP1 (BioGRID) [PMID 33961781]; TF (BioGRID) [PMID 33961781]; TGM1 (BioGRID) [PMID 33961781]; TGM3 (BioGRID) [PMID 33961781]; TJP2 (BioGRID) [PMID 33961781]; TREX2 (BioGRID) [PMID 33961781]; TRIM29 (BioGRID) [PMID 33961781]; TYMP (BioGRID) [PMID 33961781]; UBLCP1 (BioGRID) [PMID 33961781]; UFL1 (BioGRID) [PMID 33961781]; UGP2 (BioGRID) [PMID 33961781]; UPP1 (BioGRID) [PMID 33961781]; VAMP2 (BioGRID) [PMID 33961781]; VIM (BioGRID) [PMID 33961781]; WRAP73 (BioGRID) [PMID 33961781]; YOD1 (BioGRID) [PMID 33961781]; ZNF185 (BioGRID) [PMID 33961781].